Set: PROSER2
Species: Homo sapiens
Database: Harmonizome dataset Pathway Commons Protein-Protein Interactions
Description: proline and serine rich 2.  (NCBI Entrez Gene Database, 254427)
Link: http://www.ncbi.nlm.nih.gov/gene/254427
Set type: interacting protein
Association: protein-protein associations from low-throughput or high-throughput protein-protein interaction data
Measurement: association by data aggregation

Genes (224):
SCN1A GOLGA3 MYBBP1A CLASP2 SMARCC2 SMN2 FGFR1OP2 NCBP1 PPP2R1B RRP12 MOB4 RPL3L PPP2CB CHEK1 MED12 LARP1 COPG2 SIN3A DLGAP4 MRPL44 STK24 CTTNBP2 CTTN HEATR4 PRPH
KHDRBS1 MYL6 RTCB RPS26 EPS8 PRRC2C WDR62 NRIP1 MTA2 STRN MRPL45 WDR18 SYNGAP1 PDCD10 TRIM24 MYO1C PRDX3 NUP205 PRDX4 FIP1L1 MRPS9 ESR2 SIKE1 CLCF1 DDX3X
RPL36AL MRPS2 TCOF1 RBM10 MRPS15 CWC15 MED24 GTPBP4 PREPL RPS24 RPS4Y1 KRI1 APP MRPS22 LONP1 RPL36 RPF2 DNTTIP1 GNL2 AKAP9 BICD1 PIK3R4 SPRR1B RPS18 FMR1
VIM MED4 RPS6 RPS3 GTF3C1 MRPS31 NOP56 AP2A1 SSR1 RBM47 PSMD1 GSPT1 RPS7 LAD1 CHM LYAR KATNAL2 RPL29 SF3B3 NCOA3 HR MED14 PPP2R1A FTSJ3 HSPA6
LAS1L STRN3 RPL23A PPP2CA CDC16 RPS25 ARPC2 PKP3 RPL18A RPL7A RPS16 MED13 RBMXL2 PES1 CWC27 GTF3C4 TOGARAM1 HCFC1 NBPF8 MED17 DDX50 RMDN3 BRD8 MRPS5 FLNB
SIPA1L2 PKM SND1 NAT10 ACTR3 MRPS27 DDX39A FAM120A MED1 SMARCA5 CDC5L ANAPC5 FLNC RBM25 RBM14 LRRC59 TAF15 MRPS21 THOC6 CCAR1 RPS27L TEX10 PRKRA GFAP SLMAP
STK25 SMC1A PTCD3 RACK1 MED27 RPS9 PRPF31 H1-2 GNB3 CNN1 HP1BP3 FLG RPS4X EEF1A2 SMTN PABPC5 RPL23 GSN CCDC106 SRSF2 PABPC1L ASB2 STRIP2 RPL32 HCFC2
RPL13AP3 STRN4 RALY MYO3B ATG2A CGN ACTN1 ACTB ESR1 HSPA8 CTTNBP2NL PBRM1 MED23 ANKFY1 HTATSF1 MYLK2 YTHDC1 GIGYF1 MED16 SLC7A6 ACTN3 SF3A1 EDC4 GOLGA4 MIDEAS
RPL17 RPLP0 RPS11 GTF3C5 PELP1 LRRC1 CPT1A RPL7 DYNLL1 PRKDC ACAD11 RBM43 RPS13 POT1 RRBP1 CPSF6 SERBP1 COPB2 CTNNB1 PABPC3 DDX41 EPB41L5 SRSF5 GNL3
